Organism: Homo sapiens
Source: Enrichr library Human Gene Atlas
Set type: genes expressed above or below average in a tissue or tissue sample
Resource: http://biogps.org/downloads/

Genes (139):
ABHD3 ACADM AICDA AIM2 ALDH5A1 BACH2 BAZ1B BFSP2 BMP7 BRCA1 BRIX1 C1QBP CASP8 CCDC85A CCNB2 CD38 CDCA5 CENPH CHAF1A CHCHD5 CKS1B COA1 COA7 CTPS1 CUTC
CXCL10 CYP2B6 DNAJC10 E2F5 EDEM1 EEF1D EIF2B3 EIF2S2 EIF4B EVC2 FAAP24 FAM107B FANCA FANCE FANCI FCRLA FOXM1 GCSAM GNAL GNG7 HAUS4 HMCES HS2ST1 IGHM IMP4
IMPDH2 IPO5 IQCB1 IRAG2 ISG15 ISG20 KCNC3 LOC100287008 LOC201895 LOC257039 LOC389203 LOC400954 LOC90925 LRRK1 MDM2 MINK1 MRPL48 MTHFD1L MYC NBN NEIL1 NLRP11 NLRP4 NOP16 NOP2
NPM1 NUF2 NUP50 OAS2 PEX5 PFAS PLCG2 PNO1 PNPT1 POLG POLQ POLR1E POU2AF1 PPP2R5C PRDM10 PRDM15 PSPH PTPN22 PTRHD1 RBM6 RDM1 RFC1 RFC3 RMI2 RNASEH2A
RPAIN RPL14 RPL26 RPL29 RPS17P5 RPS3A RPS4Y1 RRS1 RUBCNL SAAL1 SERPINB9 SET SHMT2 SLC25A32 SMARCC1 SMARCD1 SNHG3 SPTLC3 SRRD SSRP1 STX17 SUGCT SUSD3 TAF12 TAF4B
TBC1D22B TCF3 TCL1A TCL1B TCL6 TIMM10 TK1 TMEM106C TRIP13 UBR5 VDAC1P1 WDR43 ZNF232 ZNF804A

Gene set: Lymphoma burkitts(Daudi)
